HMGB1 (high mobility group box 1)
Homo sapiens, TransmiR v3, ChIP-seq

Level 1: binding at a predicted promoter (184):
hsa-mir-4794, hsa-mir-6819, hsa-mir-3610, hsa-mir-6880, hsa-mir-6757, hsa-mir-12136, hsa-mir-718, hsa-mir-1234, hsa-mir-1305, hsa-mir-3180-5, hsa-mir-5002, hsa-mir-2355, hsa-mir-1302-3, hsa-mir-342, hsa-mir-6770-2, hsa-mir-1206, hsa-mir-1231, hsa-mir-1272, hsa-mir-10a, hsa-mir-4464, hsa-mir-4672, hsa-mir-5703, hsa-mir-9899, hsa-mir-3174, hsa-mir-1243,
hsa-mir-1184-3, hsa-mir-3650, hsa-mir-2682, hsa-mir-1843, hsa-mir-3622a, hsa-mir-1225, hsa-mir-4762, hsa-mir-4515, hsa-mir-564, hsa-mir-760, hsa-mir-3684, hsa-mir-606, hsa-mir-4639, hsa-mir-6825, hsa-mir-4731, hsa-mir-4304, hsa-mir-6805, hsa-mir-7846, hsa-mir-4692, hsa-mir-4665, hsa-mir-6802, hsa-mir-6764, hsa-mir-7976, hsa-mir-5584, hsa-mir-4767,
hsa-mir-6089-1, hsa-mir-190a, hsa-mir-1302-10, hsa-mir-12127, hsa-mir-4753, hsa-mir-3648-2, hsa-mir-659, hsa-mir-6763, hsa-mir-1256, hsa-mir-3195, hsa-mir-629, hsa-mir-6511a-2, hsa-mir-6129, hsa-mir-3908, hsa-mir-548t, hsa-mir-1538, hsa-mir-548ak, hsa-mir-661, hsa-mir-6889, hsa-let-7b, hsa-mir-7705, hsa-mir-2116, hsa-mir-3619, hsa-mir-4683, hsa-mir-8057,
hsa-mir-185, hsa-mir-137, hsa-mir-3180-3, hsa-mir-3197, hsa-mir-4724, hsa-mir-10400, hsa-mir-4677, hsa-mir-3714, hsa-mir-1268b, hsa-mir-10522, hsa-mir-583, hsa-mir-5787, hsa-mir-6090, hsa-mir-505, hsa-mir-8063, hsa-mir-12133, hsa-mir-4709, hsa-mir-10523, hsa-mir-4804, hsa-mir-4674, hsa-mir-212, hsa-mir-12132, hsa-mir-1469, hsa-mir-3180-2, hsa-mir-4697,
hsa-mir-9851, hsa-mir-5707, hsa-mir-1184-1, hsa-mir-550a-1, hsa-mir-12114, hsa-mir-6728, hsa-mir-12128, hsa-mir-449c, hsa-mir-940, hsa-mir-126, hsa-mir-7706, hsa-mir-3677, hsa-mir-6816, hsa-mir-938, hsa-mir-575, hsa-mir-196b, hsa-mir-922, hsa-mir-10398, hsa-mir-7704, hsa-mir-7845, hsa-mir-4497, hsa-mir-6804, hsa-mir-8082, hsa-mir-6516, hsa-mir-1184-2,
hsa-mir-10525, hsa-mir-548au, hsa-mir-3921, hsa-mir-943, hsa-mir-12115, hsa-mir-12121, hsa-mir-33a, hsa-mir-1199, hsa-mir-6803, hsa-mir-6853, hsa-mir-10396a, hsa-mir-449b, hsa-mir-598, hsa-mir-1302-2, hsa-mir-7112, hsa-mir-1205, hsa-mir-4734, hsa-mir-5693, hsa-mir-6083, hsa-mir-378d-2, hsa-mir-3134, hsa-mir-132, hsa-mir-6859-2, hsa-let-7a-3, hsa-mir-4473,
hsa-mir-4474, hsa-mir-3188, hsa-mir-6782, hsa-mir-630, hsa-mir-3919, hsa-mir-1207, hsa-mir-6717, hsa-mir-4797, hsa-mir-604, hsa-mir-568, hsa-mir-4763, hsa-mir-3180-4, hsa-mir-1976, hsa-mir-3180-1, hsa-mir-4501, hsa-mir-636, hsa-mir-3659, hsa-mir-5089, hsa-mir-550a-2, hsa-mir-4740, hsa-mir-563, hsa-mir-4747, hsa-mir-1470, hsa-mir-10397, hsa-mir-4746,
hsa-mir-4486, hsa-mir-4442, hsa-mir-624, hsa-mir-4505, hsa-mir-3665, hsa-mir-4514, hsa-mir-449a, hsa-mir-1281, hsa-mir-9903

Level 2: binding at a promoter supported by high-throughput data (343):
hsa-mir-27a, hsa-mir-3942, hsa-mir-7150, hsa-mir-152, hsa-mir-3176, hsa-mir-378g, hsa-mir-365b, hsa-mir-4775, hsa-mir-8086, hsa-mir-3657, hsa-mir-6830, hsa-mir-1913, hsa-mir-3179-1, hsa-mir-3621, hsa-mir-6784, hsa-mir-6888, hsa-mir-6808, hsa-mir-8085, hsa-mir-5690, hsa-mir-6810, hsa-mir-4308, hsa-mir-6822, hsa-mir-548j, hsa-mir-4673, hsa-mir-95,
hsa-mir-4440, hsa-mir-3181, hsa-mir-5586, hsa-mir-3940, hsa-mir-1237, hsa-mir-30d, hsa-mir-4725, hsa-mir-1273d, hsa-mir-4700, hsa-mir-548aq, hsa-mir-4499, hsa-mir-6767, hsa-mir-3137, hsa-mir-6070, hsa-mir-92a-1, hsa-mir-4485, hsa-mir-3671, hsa-mir-4306, hsa-mir-4742, hsa-mir-31, hsa-mir-27b, hsa-mir-1306, hsa-mir-548b, hsa-mir-3944, hsa-mir-6849,
hsa-mir-4274, hsa-mir-6845, hsa-mir-6793, hsa-mir-765, hsa-mir-6748, hsa-mir-4796, hsa-mir-4676, hsa-mir-8066, hsa-mir-4292, hsa-mir-6836, hsa-mir-744, hsa-mir-887, hsa-let-7i, hsa-mir-3153, hsa-mir-6870, hsa-mir-3692, hsa-mir-1825, hsa-mir-5192, hsa-mir-6766, hsa-mir-3170, hsa-mir-941-5, hsa-mir-4720, hsa-mir-579, hsa-mir-5000, hsa-mir-4748,
hsa-mir-4637, hsa-mir-8055, hsa-mir-1294, hsa-mir-4729, hsa-mir-153-2, hsa-mir-6746, hsa-mir-4714, hsa-mir-590, hsa-mir-4441, hsa-mir-6772, hsa-mir-3177, hsa-let-7f-1, hsa-mir-3163, hsa-mir-3975, hsa-mir-6742, hsa-mir-2467, hsa-mir-3155a, hsa-mir-6821, hsa-mir-29b-2, hsa-mir-576, hsa-mir-4254, hsa-mir-1226, hsa-mir-6787, hsa-mir-3115, hsa-mir-3138,
hsa-mir-4633, hsa-mir-6786, hsa-mir-4698, hsa-mir-548e, hsa-mir-4469, hsa-mir-4648, hsa-mir-6856, hsa-mir-4784, hsa-mir-6874, hsa-mir-941-2, hsa-mir-3688-2, hsa-mir-5582, hsa-mir-1233-2, hsa-mir-1909, hsa-mir-3161, hsa-mir-149, hsa-mir-6858, hsa-mir-4323, hsa-mir-4755, hsa-mir-6879, hsa-mir-4681, hsa-mir-3978, hsa-mir-7974, hsa-mir-7108, hsa-mir-4999,
hsa-mir-6893, hsa-mir-548s, hsa-mir-3150a, hsa-mir-1910, hsa-mir-638, hsa-mir-3183, hsa-mir-4470, hsa-mir-6734, hsa-mir-6848, hsa-mir-5190, hsa-mir-5699, hsa-mir-4774, hsa-mir-4641, hsa-mir-1227, hsa-mir-345, hsa-mir-6726, hsa-mir-3973, hsa-mir-941-1, hsa-mir-6789, hsa-mir-4449, hsa-mir-550a-3, hsa-mir-6876, hsa-mir-1229, hsa-mir-3173, hsa-mir-23b,
hsa-mir-339, hsa-mir-1296, hsa-mir-5189, hsa-mir-6852, hsa-mir-6745, hsa-mir-4787, hsa-mir-4285, hsa-mir-10b, hsa-mir-6513, hsa-mir-151a, hsa-let-7a-1, hsa-mir-1537, hsa-mir-1233-1, hsa-mir-6079, hsa-mir-548o-2, hsa-mir-4632, hsa-mir-652, hsa-mir-3941, hsa-mir-641, hsa-mir-6807, hsa-mir-4422, hsa-mir-4786, hsa-mir-28, hsa-mir-6765, hsa-mir-658,
hsa-mir-6770-3, hsa-mir-19a, hsa-mir-3162, hsa-mir-548c, hsa-mir-548k, hsa-mir-574, hsa-mir-4479, hsa-mir-4687, hsa-mir-3135a, hsa-mir-6881, hsa-mir-210, hsa-mir-4436b-2, hsa-mir-3179-4, hsa-mir-939, hsa-mir-4525, hsa-mir-32, hsa-mir-632, hsa-mir-491, hsa-mir-6502, hsa-mir-455, hsa-mir-6512, hsa-mir-1255a, hsa-mir-24-2, hsa-mir-3194, hsa-mir-6511b-2,
hsa-mir-3133, hsa-mir-3609, hsa-mir-6813, hsa-mir-7107, hsa-mir-20a, hsa-mir-6815, hsa-mir-619, hsa-mir-7114, hsa-mir-7161, hsa-mir-6770-1, hsa-mir-3926-1, hsa-mir-340, hsa-mir-8073, hsa-mir-326, hsa-mir-4257, hsa-mir-4701, hsa-mir-6859-1, hsa-mir-6511b-1, hsa-mir-648, hsa-mir-4758, hsa-mir-6511a-1, hsa-mir-6132, hsa-mir-595, hsa-mir-548a-3, hsa-mir-1182,
hsa-mir-3680-2, hsa-mir-4526, hsa-mir-19b-1, hsa-mir-1290, hsa-mir-578, hsa-mir-941-3, hsa-mir-24-1, hsa-mir-566, hsa-mir-4659a, hsa-mir-4669, hsa-mir-1204, hsa-mir-3125, hsa-mir-4798, hsa-mir-18a, hsa-mir-937, hsa-mir-3680-1, hsa-mir-4480, hsa-mir-1301, hsa-mir-1284, hsa-mir-140, hsa-mir-101-1, hsa-mir-4263, hsa-mir-23a, hsa-let-7g, hsa-mir-107,
hsa-mir-3198-1, hsa-mir-620, hsa-mir-634, hsa-mir-1276, hsa-mir-8064, hsa-mir-6084, hsa-mir-551a, hsa-mir-4722, hsa-mir-5006, hsa-mir-7854, hsa-mir-4688, hsa-mir-6769a, hsa-mir-1302-11, hsa-mir-5191, hsa-mir-621, hsa-mir-4695, hsa-mir-103a-2, hsa-mir-4713, hsa-mir-103a-1, hsa-mir-601, hsa-mir-4668, hsa-mir-3679, hsa-mir-8075, hsa-mir-6861, hsa-mir-6075,
hsa-mir-6081, hsa-mir-3922, hsa-mir-2861, hsa-mir-4745, hsa-mir-4726, hsa-mir-4749, hsa-mir-6859-3, hsa-mir-4635, hsa-mir-4684, hsa-mir-6829, hsa-mir-6871, hsa-mir-607, hsa-mir-4427, hsa-mir-6740, hsa-mir-6124, hsa-mir-548ao, hsa-mir-3605, hsa-mir-3128, hsa-mir-3120, hsa-mir-181d, hsa-mir-635, hsa-mir-3618, hsa-mir-640, hsa-mir-941-4, hsa-mir-193a,
hsa-mir-5091, hsa-mir-3620, hsa-mir-548n, hsa-mir-181c, hsa-mir-4657, hsa-mir-4667, hsa-mir-4761, hsa-mir-3960, hsa-mir-4439, hsa-let-7d, hsa-mir-6892, hsa-mir-3127, hsa-mir-600, hsa-mir-4654, hsa-mir-6869, hsa-mir-6504, hsa-mir-556, hsa-mir-30b, hsa-mir-4519, hsa-mir-548ar, hsa-mir-6775, hsa-mir-3658, hsa-mir-5581, hsa-mir-1273c, hsa-mir-4647,
hsa-mir-6776, hsa-mir-5587, hsa-mir-3116-1, hsa-mir-17, hsa-mir-139, hsa-mir-5096, hsa-mir-3938, hsa-mir-5008, hsa-mir-29c, hsa-mir-1267, hsa-mir-4800, hsa-mir-6732, hsa-mir-5194, hsa-mir-6514, hsa-mir-7844, hsa-mir-4799, hsa-mir-6797, hsa-mir-3121
